PMC2932718-pone.0012533.s006.xls-Sheet1-Table S1 Genes Not Differentially Expressed Less Than 2-Fold Up Downregulated
Homo sapiens, Enrichr library Rummagene signatures

Study: PMC2932718
Set type: gene sets mined from supplementary tables of open-access papers
Resource: https://rummagene.com/

Labelled up (26):
LIFR, NPPA, BRIX1, NES, IFITM3, DES, SYP, NR5A2, RUNX2, IFITM2, AFP, IL6ST, LAMC1, OLIG2, KIT, LAMB1, SNAI1, PECAM1, TFCP2L1, TERT, SOX17, CRABP2, LIN28A, GATA4, PTEN,
SOX7
